Organism: Danio rerio
Source: Gene Ontology annotations
Aspect: biological process
Evidence codes: IGI genetic interaction; IMP mutant phenotype

Genes annotated directly (5):
- cnbpa (CCHC-type zinc finger, nucleic acid binding protein a): acts upstream of or within, IMP PMID:21999883
- kat6a (lysine acetyltransferase 6A): acts upstream of or within, IMP PMID:16774997
- tfap2a (transcription factor AP-2 alpha): acts upstream of or within, IMP PMID:14534133; IGI with ZFIN:ZDB-MRPHLNO-080220-1, ZFIN:ZDB-MRPHLNO-080226-1 PMID:20885782
- tfec (transcription factor EC): acts upstream of or within, IMP PMID:33439865
- wnt8a (wingless-type MMTV integration site family, member 8a): involved in, IMP PMID:20685732

GO term: neural crest cell fate specification
The process in which a cell becomes capable of differentiating autonomously into a neural crest cell in an environment that is neutral with respect to the developmental pathway; upon specification, the cell fate can be reversed.
Identifier: GO:0014036
Parent terms: is a stem cell fate specification; part of neural crest cell fate commitment
